Organism: Caenorhabditis elegans
Source: WormEnrichr library Coexpression Predicted GO Molecular Function 2018
Set type: genes predicted for the term from their co-expression with genes already linked to it

Genes (181):
aat-5, abts-3, acc-4, ace-3, acr-12, acr-2, aex-3, aex-6, ags-3, amt-3, arrd-17, avr-14, C09D4.1, cal-4, cal-5, capa-1, cca-1, ccb-1, cdk-14, cdkl-1, cest-19, cha-1, che-7, cho-1, cka-2,
ckk-1, ckr-2, clip-1, cmk-1, cnb-1, cpna-5, dat-1, dlk-1, dop-2, dop-3, dop-5, dsh-1, eat-16, egl-30, exp-2, F10E7.9, F21D12.3, F43C9.2, flp-1, flp-11, flp-18, flp-21, flp-9, fos-1, gar-1,
gar-2, gar-3, gbb-2, glc-3, glc-4, glr-1, glr-5, gnrr-4, gpa-3, gsa-1, H10E21.5, inx-1, inx-6, ipp-5, jkk-1, jnk-1, kcnl-1, kcnl-3, kcnl-4, kin-29, kin-36, klp-13, klu-1, kvs-1, kvs-2,
lev-1, lgc-12, lgc-36, lgc-38, lgc-39, lgc-4, lgc-46, lgc-55, lgc-58, lron-14, M03C11.1, marc-5, mca-2, mdl-1, mec-1, mec-10, mec-17, mec-2, mec-3, mec-7, mef-2, mgl-1, mps-1, nac-3, ncx-4,
nhx-5, nmr-1, nnt-1, npr-16, npr-18, npr-22, npr-3, pac-1, pde-1, pde-4, pdfr-1, pef-1, pitp-1, pkc-2, plc-1, pros-1, ptb-1, ptp-4A2, rab-3, rab-37, rcan-1, rfip-1, rgs-1, sad-1, saeg-1,
sbt-1, scd-2, sem-4, ser-2, ser-7, shk-1, shl-1, slo-2, snt-1, snt-4, snt-7, soc-2, sra-12, sulp-1, syd-1, T08G11.3, T10B5.4, tag-180, tbc-16, tbc-18, tmc-1, tnc-2, tnt-4, tom-1, tpa-1,
trk-1, trp-1, twk-13, twk-17, twk-18, twk-3, twk-43, twk-48, twnk-1, tyra-3, ugt-56, unc-10, unc-103, unc-104, unc-115, unc-13, unc-14, unc-18, unc-25, unc-36, unc-43, unc-47, unc-58, unc-77, unc-8,
unc-80, unc-86, unc-9, unc-96, Y42A5A.1, Y67D8C.9

Gene set: cytokine activity (GO:0005125)
